response to hydrogen peroxide (GO:0042542)
Rattus norvegicus, miEAA, GO Annotations indirect mature

microRNAs (25):
rno-let-7a-5p, rno-let-7d-5p, rno-let-7e-5p, rno-miR-1-3p, rno-miR-107-3p, rno-miR-138-5p, rno-miR-140-5p, rno-miR-145-5p, rno-miR-15b-5p, rno-miR-16-5p, rno-miR-17-5p, rno-miR-181a-5p, rno-miR-200a-3p, rno-miR-20a-5p, rno-miR-21-5p, rno-miR-29a-3p, rno-miR-29b-1-5p, rno-miR-29b-3p, rno-miR-34a-5p, rno-miR-350, rno-miR-378a-3p, rno-miR-494-3p, rno-miR-93-5p, rno-miR-98-5p, rno-miR-9a-5p
